Set: MP_OVOTESTIS
Species: Mus musculus
Database: MSigDB 2026.2.Mm, Mammalian Phenotype Ontology
Description: state in which a single recognizable gonad contains both testicular and ovarian tissue
Exact source: MP:0002996

Members (5):
Sry, Fgf9, Zfpm2, Map3k4, Nr0b1
